methionine cycle/metabolic pathway
Rattus norvegicus, Rat Genome Database Pathway Ontology annotations

Those metabolic reactions involved in the synthesis (remethylation), utilization and/or degradation of methionine, an essential amino acid for humans. The cycle produces S-adenosylmethionine (AdoMet),  the major methyl donor for proteins, nucleic acids, lipids and other small molecules. The cycle also produces homocysteine (Hcy) which either regenerates methionine via the  remethylation pathway or leads to the synthesis of cysteine and derivatives via the transsulfuration pathway. Homocysteine and folate metabolic pathways are intimately related to the methionine cycle.

Identifier: PW:0000048
Parent terms: is a hydrophobic amino acid metabolic pathway; part of S-adenosylmethionine homeostasis pathway
Evidence codes: IDA direct assay; IMP mutant phenotype; ISO sequence orthology; ISS sequence or structural similarity; TAS traceable author statement

Genes annotated directly (45):
- Ahcy (adenosylhomocysteinase): IDA PMID:11741948; IMP PMID:2292587; ISO from SMPDB; 1 more
- Amd1 (adenosylmethionine decarboxylase 1): IMP PMID:2292587; ISO from SMPDB; ISO PMID:23073625
- As3mt (arsenite methyltransferase): TAS PMID:11790780
- Asmt (acetylserotonin O-methyltransferase): IDA PMID:12198599
- Bhmt (betaine-homocysteine S-methyltransferase): IDA PMID:15845641; ISO from SMPDB; ISO PMID:23073625
- Carm1 (coactivator-associated arginine methyltransferase 1): ISO PMID:15866169; ISO PMID:21074527
- Comt (catechol-O-methyltransferase): TAS PMID:12584150
- Dnmt1 (DNA methyltransferase 1): TAS PMID:12473678; ISO from SMPDB; ISO PMID:22342103
- Dnmt3a (DNA methyltransferase 3 alpha): ISO PMID:22342103
- Dnmt3b (DNA methyltransferase 3 beta): ISO PMID:22342103
- Dot1l (DOT1 like histone lysine methyltransferase): ISO PMID:12628190; ISO PMID:22194015
- Ezh2 (enhancer of zeste 2 polycomb repressive complex 2 subunit): ISO PMID:22194015
- Gamt (guanidinoacetate N-methyltransferase): IDA PMID:15533043
- Gnmt (glycine N-methyltransferase): ISO PMID:22342103; ISO PMID:23073625
- Hnmt (histamine N-methyltransferase): ISS PMID:11566133
- Icmt (isoprenylcysteine carboxyl methyltransferase): ISS PMID:15625008
- Kmt5a (lysine methyltransferase 5A): ISO PMID:22194015
- Mat1a (methionine adenosyltransferase 1A): IDA PMID:9202427; IMP PMID:2292587; ISO PMID:23073625
- Mat2a (methionine adenosyltransferase 2A): TAS PMID:11099469; ISO from SMPDB; ISO PMID:23073625
- Mat2b (methionine adenosyltransferase 2 non-catalytic beta subunit): ISO from SMPDB; ISO PMID:23073625
- Mrm2 (mitochondrial rRNA methyltransferase 2): ISO PMID:11827451
- Mtap (methylthioadenosine phosphorylase): IMP PMID:2292587; ISO from SMPDB; ISO PMID:23073625
- Mthfr (methylenetetrahydrofolate reductase): ISO from SMPDB; ISO PMID:11933257
- Mtr (5-methyltetrahydrofolate-homocysteine methyltransferase): IDA PMID:15845641; ISO from SMPDB; ISO PMID:20814827; 1 more
- Mtrr (5-methyltetrahydrofolate-homocysteine methyltransferase reductase): ISO PMID:15979034; ISO PMID:20814827
- Nnmt (nicotinamide N-methyltransferase): ISO PMID:15922112
- Pcmt1 (protein-L-isoaspartate (D-aspartate) O-methyltransferase 1): IDA PMID:8263531
- Pemt (phosphatidylethanolamine N-methyltransferase): IDA PMID:8344945
- Pnmt (phenylethanolamine-N-methyltransferase): TAS PMID:12438084
- Prmt1 (protein arginine methyltransferase 1): ISO PMID:21074527; ISS PMID:15866169
- Prmt2 (protein arginine methyltransferase 2): ISO PMID:21074527
- Prmt3 (protein arginine methyltransferase 3): ISO PMID:21074527; ISS PMID:15866169
- Prmt5 (protein arginine methyltransferase 5): ISO PMID:15866169; ISO PMID:21074527
- Prmt6 (protein arginine methyltransferase 6): ISO PMID:15866169; ISO PMID:21074527
- Prmt7 (protein arginine methyltransferase 7): ISO PMID:21074527
- Rnmt (RNA (guanine-7-) methyltransferase): ISO PMID:11472630
- Setd7 (SET domain containing 7, histone lysine methyltransferase): ISO PMID:22194015
- Setdb1 (SET domain bifurcated histone lysine methyltransferase 1): ISO PMID:11959841
- Sms (spermine synthase): ISO PMID:23073625
- Smyd2 (SET and MYND domain containing 2): ISO PMID:22194015
- Srm (spermidine synthase): ISO from SMPDB; ISO PMID:23073625
- Suv39h1 (SUV39H1 histone lysine methyltransferase): ISO PMID:22194015
- Suv39h1-ps1 (SUV39H1 histone lysine methyltransferase, pseudogene 1): ISO PMID:22194015
- Suv39h2 (SUV39H2 histone lysine methyltransferase): ISO PMID:11094092; ISO PMID:22194015
- Trdmt1 (tRNA aspartic acid methyltransferase 1): ISO PMID:12794065

Genes annotated directly: ISO from SMPDB (9):
Cbs, Chdh, Cth, Il4i1, Mars1, Msrb2, Msrb3, Mtfmt, Shmt1
